Organism: Homo sapiens
Source: Enrichr library Rummagene signatures
Set type: gene sets mined from supplementary tables of open-access papers
Resource: https://rummagene.com/

Labelled down (130):
BUD23, EGFR, EIF2AK3, FBXW11, HAMP, HGS, HIF1A, HINT1, HNRNPA0, IGF2, IRAK1, IRF7, ITGA6, JUN, KAT5, KDM6A, LGR4, LMNA, MACROH2A2, MAF1, MAP3K5, MED1, MED12, MED25, MGRN1,
MKNK1, MNT, MORF4L1, MTA1, MTA2, MYBL2, NCOA2, NEDD4L, NFIA, NFKB2, NFKBIB, NFYC, NKX6-1, NME1-NME2, NME2, NME2P1, NOP2, NOS1, NR2F2, NR2F6, OTUD7B, OVOL1, P2RY1, PDPK1, PDPK2P,
PIM1, PINK1, PIWIL4, PKIG, PLA2G1B, PNRC1, POLD1, POLDIP3, POM121, POM121B, POM121C, PRDM16, PRKCSH, PRKD2, PRKDC, PROX1, PSMB10, PTK2B, RAF1, RBM14, RBM14-RBM4, REL, RGS2, RHOG, RNF40,
RPL39, RPL7, RPL9, RPS2, RTF1, RUVBL2, S1PR1, SAMHD1, SETD1B, SIRT6, SLC9A1, SMAD1, SMARCB1, SMO, SMYD3, SORBS3, SOX8, SRPK1, SRSF9, SSB, STAT1, STRAP, SUB1, TAF15, TAF8,
TARBP2, TCF19, TCF3, TEAD4, TFE3, THRAP3, TICAM1, TIPARP, TNFRSF1B, TRAF7, TRIB2, TRIM11, TRIM24, TRIM38, TRIM62, TSKU, U2AF2, USP16, VARS2, VTN, WDR5, XRCC6, ZBTB16, ZFHX3, ZFP36,
ZNF362, ZNF513, ZNF592, ZNF655, ZNF768

Gene list: PMC6547541-13059 2019 1713 MOESM2 ESM.xlsx-PageRank DN-Unnamed 45
Study: PMC6547541
